# spinal neurofibromatosis

Organism: Xenopus tropicalis
Source: Alliance of Genome Resources disease annotations
Evidence codes: IEA electronic annotation

A neurofibromatosis 1 characterized by bilateral neurofibromas of all spinal roots.

Associated genes (1):
- nf1 (neurofibromin 1): implicated via orthology, IEA based on NF1 (Hsa)

Identifier: DOID:0070482
Synonyms: familial spinal neurofibromatosis; FNSF; FSNF; SNF; SPINAL NEUROFIBROMAS
Parent terms: is a neurofibromatosis 1
